# mismatch repair involved in maintenance of fidelity involved in DNA-dependent DNA replication

Organism: Sus scrofa
Source: Gene Ontology annotations
Aspect: biological process
Evidence codes: IEA electronic annotation

A mismatch repair process that corrects errors introduced that ensures the accuracy of DNA replication.

Genes annotated directly (1):
- MCM9 (minichromosome maintenance 9 homologous recombination repair factor): involved in, IEA

Further genes annotated to more specific terms (1):
RNASEH2A

Identifier: GO:0070716
Parent terms: is a mismatch repair; part of DNA-templated DNA replication maintenance of fidelity
Child terms with annotated genes: ribonucleotide excision repair (1)
